Compound: WHI-P154
Species: Homo sapiens
Database: Probes & Drugs

Targets (6):
- ABCB1 (ATP binding cassette subfamily B member 1): cellular pActivity 5.51
- ABCG2 (ATP binding cassette subfamily G member 2 (JR blood group)): cellular pActivity 6.72
- EGFR (epidermal growth factor receptor): inhibitor; biochemical pActivity 8.4
- JAK1 (Janus kinase 1): inhibitor; biochemical pActivity 5.0
- JAK2 (Janus kinase 2): inhibitor; biochemical pActivity 5.0
- JAK3 (Janus kinase 3): inhibitor; biochemical pActivity 5.74
